# eukaryotic initiation factor 4E binding

Organism: Homo sapiens
Source: Harmonizome dataset GO Molecular Function Annotations 2023
Set type: molecular function
Association: gene-molecular function associations from curated gene annotations
Measurement: association by literature curation

Interacting selectively and non-covalently with eukaryotic initiation factor 4E, a polypeptide factor involved in the initiation of ribosome-mediated translation. (Gene Ontology, GO_0008190)

Genes (10):
- HHEX (hematopoietically expressed homeobox)
- C8orf88 (chromosome 8 open reading frame 88)
- LARP1 (La ribonucleoprotein 1, translational regulator)
- EIF4EBP1 (eukaryotic translation initiation factor 4E binding protein 1)
- OTX2 (orthodenticle homeobox 2)
- EIF4EBP2 (eukaryotic translation initiation factor 4E binding protein 2)
- DDX3X (DEAD-box helicase 3 X-linked)
- EIF4EBP3 (eukaryotic translation initiation factor 4E binding protein 3)
- ANGEL1 (angel homolog 1)
- EIF4G1 (eukaryotic translation initiation factor 4 gamma 1)

Link: http://amigo.geneontology.org/amigo/term/GO:0008190
